# 3'-5' rna exonucleases (3-5-XRNASE)

Organism: Drosophila melanogaster
Source: FlyBase gene groups

Members (17):
- CG10214 (uncharacterized protein)
- CG11980 (uncharacterized protein)
- CG16790 (uncharacterized protein)
- CG31759 (uncharacterized protein)
- cu (curled)
- Dis3 (Dis3)
- Dis3l2 (Dis3 like 3'-5' exoribonuclease 2)
- Exd2 (Exonuclease 3'-5' domain-containing 2)
- Nbr (Nibbler)
- PAN2 (Poly(A)-binding protein-dependent poly(A) ribonuclease 2)
- PNPase (Polynucleotide phosphorylase)
- PolrMT (RNA polymerase mitochondrial)
- Pop2 (Pop2)
- Rexo5 (RNA exonuclease 5)
- Rrp6 (Rrp6)
- Snp (Snipper)
- twin (twin)

Identifier: FBgg0001477
Parent terms: subgroup of Rna exonucleases (XRNASE)
